Set: hmga2
Organism: Homo sapiens
Source: Harmonizome dataset GeneRIF Biological Term Annotations
Set type: biological term
Association: gene-biological term associations from literature-supported statements describing functions of genes
Measurement: association by literature curation
high mobility group AT-hook 2. This gene encodes a protein that belongs to the non-histone chromosomal high mobility group (HMG) protein family. HMG proteins function as architectural factors and are essential components of the enhancesome. This protein contains structural DNA-binding domains and may act as a transcriptional regulating factor. Identification of the deletion, amplification, and rearrangement of this gene that are associated with myxoid liposarcoma suggests a role in adipogenesis and mesenchymal differentiation. A gene knock out study of the mouse counterpart demonstrated that this gene is involved in diet-induced obesity. Alternate transcriptional splice variants, encoding different isoforms, have been characterized. [provided by RefSeq, Jul 2008] (NCBI Entrez Gene Database, 8091)

Genes (50):
- AKT1 (AKT serine/threonine kinase 1)
- BMP4 (bone morphogenetic protein 4)
- BRCA1 (BRCA1 DNA repair associated)
- BTBD2 (BTB domain containing 2)
- CCNA2 (cyclin A2)
- CCNB2 (cyclin B2)
- CDKN2A (cyclin dependent kinase inhibitor 2A)
- COG5 (component of oligomeric golgi complex 5)
- CRTC1 (CREB regulated transcription coactivator 1)
- CTNNB1 (catenin beta 1)
- E2F1 (E2F transcription factor 1)
- ERBB2 (erb-b2 receptor tyrosine kinase 2)
- ESR1 (estrogen receptor 1)
- FGF2 (fibroblast growth factor 2)
- HMGA1 (high mobility group AT-hook 1)
- HMGA2 (high mobility group AT-hook 2)
- IGF2BP2 (insulin like growth factor 2 mRNA binding protein 2)
- IMP3 (IMP U3 small nucleolar ribonucleoprotein 3)
- LIG4 (DNA ligase 4)
- LPP (LIM domain containing preferred translocation partner in lipoma)
- MAML2 (mastermind like transcriptional coactivator 2)
- MDM2 (MDM2 proto-oncogene)
- MED12 (mediator complex subunit 12)
- MIR154 (microRNA 154)
- MIR196B (microRNA 196b)
- MIR26A1 (microRNA 26a-1)
- MIR26B (microRNA 26b)
- MIR33A (microRNA 33a)
- MIR98 (microRNA 98)
- MIRLET7A1 (microRNA let-7a-1)
- MIRLET7A3 (microRNA let-7a-3)
- MTOR (mechanistic target of rapamycin kinase)
- NEWENTRY
- NKX2-1 (NK2 homeobox 1)
- PAX8 (paired box 8)
- PEBP1 (phosphatidylethanolamine binding protein 1)
- PGR (progesterone receptor)
- PLAG1 (PLAG1 zinc finger)
- POU1F1 (POU class 1 homeobox 1)
- PPARG (peroxisome proliferator activated receptor gamma)
- RB1 (RB transcriptional corepressor 1)
- RBBP8 (RB binding protein 8, endonuclease)
- RPS6KB1 (ribosomal protein S6 kinase B1)
- RTEL1 (regulator of telomere elongation helicase 1)
- SNAI1 (snail family transcriptional repressor 1)
- SPP1 (secreted phosphoprotein 1)
- TERT (telomerase reverse transcriptase)
- TP53 (tumor protein p53)
- WNT10B (Wnt family member 10B)
- ZNF350 (zinc finger protein 350)
